Disease: Liposarcoma, Pleomorphic
Species: Homo sapiens
Database: DisGeNET, curated associations
UMLS: C0205825
Class: Neoplastic Process

Associated genes (4):
- CDK4 (cyclin dependent kinase 4): score 0.33; CTD; 2 papers
- NF1 (neurofibromin 1): score 0.31; CTD; 1 papers
- FASN (fatty acid synthase): score 0.30; CTD; 1 papers
- YEATS4 (YEATS domain containing 4): score 0.30; CTD; 1 papers
